Organism: Sus scrofa
Source: Gene Ontology annotations
Aspect: cellular component
Evidence codes: IBA biological aspect of ancestor

Genes annotated directly (2):
- PSMD1 (proteasome 26S subunit, non-ATPase 1): is active in, IBA
- PSMD2 (proteasome 26S subunit ubiquitin receptor, non-ATPase 2): is active in, IBA

GO term: proteasome storage granule
An aggregation of proteasome core protease (CP) and regulatory particle (RP) complexes that localizes in the cytoplasm as dot-like structures when cells are in a quiescent state.
Identifier: GO:0034515
Parent terms: is a intracellular membraneless organelle; part of cytoplasm
